Compound: RELEBACTAM
Species: Homo sapiens
Database: Probes & Drugs

Targets (7):
- AMPC: biochemical pActivity 6.33
- BLACTX-M-14: inhibitor
- KPC-2: inhibitor; biochemical pActivity 6.68
- BLA: inhibitor
- BLAZ: inhibitor
- BLACTX-M-27: inhibitor
- BLAL2: inhibitor; covalent
